Organism: Homo sapiens
Source: Enrichr library DepMap WG CRISPR Screens Sanger CellLines 2019
Set type: genes whose CRISPR knockout reduces the fitness of a cancer cell line
Resource: https://depmap.org/

Genes (370):
SUGT1, TPRKB, PPP6R3, AIRIM, UBA3, KIF14, RAD54B, NOTCH2NLA, ARF6, H2BC18, CDK6, CAPRIN1, DDX11, PELO, IKBKG, MMGT1, ELP6, KIF20A, ACIN1, NDE1, ALKBH3, AKTIP, MRPL17, ACTB, GOLT1B,
KLRC2, LCE5A, PPAN-P2RY11, UPF3B, ODR4, KMT5B, RTEL1, PPP4R2, CSNK2A3, EEF1AKMT2, H2BC21, HNRNPM, PARL, RAB18, FMC1-LUC7L2, ACTR8, ZNF578, C5orf15, TLN1, MSH2, MYBL2, THRAP3, LSM10, GABPB1, KLF5,
CSTF1, NAA25, AP1S2, NDUFAB1, CD3D, KRT86, ZBED11, ASIC1, GFM1, DCTN4, MTAP, LARP1B, MTRR, DYNLL1, C12orf75, CMC1, PRG4, NRBF2, MRPL48, VPS16, MRPS18A, TACC3, UPK3BL1, PDZD9, RNF103-CHMP3,
ATL2, TBC1D20, MYO15A, TIMCC, YEATS4, ANLN, TRNAU1AP, ARF1, CLEC9A, POLR1E, PPP1CA, TGFBRAP1, DRD5, CLASRP, EAF1, XPO5, FGFR1OP2, EGFR, ATP7A, DHX33, GFER, C17orf58, KIAA0232, AKT1, CHORDC1,
GAR1, TECPR1, PNISR, TRAPPC13, SRP72, NEURL4, RBM41, AK2, GPX4, SOS1, CXCL2, PCM1, FAM91A1, PFDN5, IL6ST, MTPAP, NOL11, RBM48, XCL1, RNF123, PFDN1, ACACA, FASN, UQCRH, RAB5C,
PAPOLA, PRCC, ACTR1A, SYNPO2L, AUP1, COX19, TRIM37, RRP36, SASS6, PAF1, NBAS, MLX, RNF168, TNPO1, TMEM258, CHD8, H2AZ1, PDCD6, NCKAP1, DNAJC9, DPY30, RPAIN, LCN8, MRPL45, BIRC6,
NACA, RPN2, OIP5, RPN1, MED29, UBE2H, KDF1, TRAPPC2L, NSRP1, DNAAF10, NPHP3, KRT8, DPAGT1, WDR46, PPP1R14B, DDX43, PPIL1, VPS37A, IPO7, UFL1, FOSL1, ABCD3, FABP2, PPP2CA, SCAP,
MAP3K7, PRPF39, FAAH, PAIP1, MPHOSPH8, UCHL5, KRTAP5-8, RAB1A, GTF2H5, USP8, RELA, RMI1, NDUFAF4, OCM2, IQCB1, COG3, STAMBP, CEP44, RIPK4, USP7, URM1, SURF6, ABI1, ARPC2, YPEL5,
SNRPA, ERCC6L, KAT7, MRPL27, HSPD1, RNF8, USP36, POLRMT, CDIPT, MRGBP, TFDP1, AP3B1, UBIAD1, MYH9, UBE2N, MAD2L1BP, EDF1, ABRAXAS1, ZNF705G, CTAG1B, NELFA, RGPD2, MED12, MAEA, NOP53,
AGAP6, YIPF5, RPRD1B, ZMAT5, ALX3, YIPF3, PCYOX1, SPTLC1, RAB6A, MRPS35, TEAD1, UTP23, ACSL3, UBA6, RAB34, C6orf163, GTF3C3, HSP90B1, DNLZ, FCGR1A, TRIM28, CAB39, PAXBP1, FAM133B, SCGB1C1,
TRIP13, WBP1, LLPH, USE1, HSBP1, MAP1LC3B, PTPA, MAP6D1, WDR7, ZNF705D, EIF1AY, IDI1, WDR74, SRP14, MED26, UFC1, HUWE1, IRF2, HYOU1, AZGP1, PIP5K1A, UFM1, DDX51, GTSE1, ASH2L,
GPR61, TPI1, UBA5, H3C11, BRD1, RBM28, BDP1, C19orf25, COMMD4, LARP4, RRAGA, GET3, PA2G4, BUD13, TMEM167A, NELFE, MLST8, LGI1, BTAF1, SARNP, VHL, UBE2D4, STT3A, RAP1B, SLC30A7,
RPL29, IGF1R, ARHGEF7, LAMTOR2, CCNB1, INTS13, RAB15, MOCS3, HUS1, HEPN1, RAB1B, CCNC, RAD9A, EXTL3, PGAM1, ACLY, METTL5, ACER1, RBSN, ELP5, CFL1, ANKMY2, GTF2IRD2, KCNJ12, GET1,
TCP11X2, SERAC1, CEP192, ZNF443, SART1, NOC4L, SSBP3, CTU2, GTF2A1L, CSNK2A1, C2orf76, STN1, CAMSAP2, MED8, TYMS, CFAP20, SMG7, PPP2R5E, CPSF4, KDM2A, ATP5PO, CCAR1, EFR3A, MOB4, FBLIM1,
SRSF6, ATP6V0E1, TMEM165, MT1B, MEIG1, PGBD3, SKA3, SLC25A33, TIMM23, MIS18A, ARPC1A, AIFM1, UROD, IL3, VPS35, CDH17, UBE2S, FUBP1, CDCA5, DEFB103B

Gene list: SCC-4
